microRNA set: GO0005057 receptor signaling protein activity
Species: Homo sapiens
Database: miEAA, miRWalk GO mature

microRNAs (43):
- hsa-let-7b-5p
- hsa-miR-124-3p
- hsa-miR-128-3p
- hsa-miR-130a-3p
- hsa-miR-138-5p
- hsa-miR-146a-5p
- hsa-miR-149-5p
- hsa-miR-155-5p
- hsa-miR-16-5p
- hsa-miR-182-5p
- hsa-miR-183-5p
- hsa-miR-186-5p
- hsa-miR-1914-3p
- hsa-miR-192-5p
- hsa-miR-193b-3p
- hsa-miR-21-5p
- hsa-miR-215-5p
- hsa-miR-221-3p
- hsa-miR-222-3p
- hsa-miR-25-3p
- hsa-miR-26a-5p
- hsa-miR-26b-5p
- hsa-miR-296-3p
- hsa-miR-30a-5p
- hsa-miR-30b-5p
- hsa-miR-30c-5p
- hsa-miR-30d-5p
- hsa-miR-31-5p
- hsa-miR-320a-3p
- hsa-miR-320b
- hsa-miR-324-5p
- hsa-miR-331-3p
- hsa-miR-335-5p
- hsa-miR-34a-5p
- hsa-miR-421
- hsa-miR-615-3p
- hsa-miR-744-3p
- hsa-miR-744-5p
- hsa-miR-769-3p
- hsa-miR-92a-3p
- hsa-miR-93-3p
- hsa-miR-96-5p
- hsa-miR-99b-5p
